# centrosome cycle

Organism: Xenopus laevis
Source: Gene Ontology annotations
Aspect: biological process
Evidence codes: IEA electronic annotation; IMP mutant phenotype; ISS sequence or structural similarity; NAS non-traceable author statement

The cell cycle process in which centrosome duplication and separation takes place. The centrosome cycle can operate with a considerable degree of independence from other processes of the cell cycle.

Genes annotated directly (8):
- haus2.L (HAUS augmin like complex subunit 2 L homeolog): acts upstream of or within, NAS PMID:36114186; IEA
- haus3l.L (HAUS augmin like complex subunit 3 like L homeolog): acts upstream of or within, NAS PMID:36114186; ISS
- haus4.L (HAUS augmin like complex subunit 4 L homeolog): acts upstream of or within, NAS PMID:36114186; IEA
- haus5.L (HAUS augmin like complex subunit 5 L homeolog): acts upstream of or within, NAS PMID:36114186; IEA
- haus6.L (HAUS augmin like complex subunit 6 L homeolog): acts upstream of or within, NAS PMID:36114186
- haus7.S (HAUS augmin like complex subunit 7 S homeolog): acts upstream of or within, NAS PMID:36114186
- haus8.L (HAUS augmin like complex subunit 8 L homeolog): acts upstream of or within, NAS PMID:36114186; ISS
- ssx2ip.S (SSX family member 2 interacting protein S homeolog): acts upstream of or within, IMP PMID:23816619

Genes annotated directly: acts upstream of or within, IEA (5):
aurka.L aurka.S sclt1.S uvrag.L uvrag.S

Genes annotated directly: acts upstream of or within, ISS (4):
- plk1.S (polo like kinase 1 S homeolog)
- pclaf.S (PCNA clamp associated factor S homeolog)
- ssx2ip.L (SSX family member 2 interacting protein L homeolog)
- cep44.L (centrosomal protein 44kDa L homeolog)

Further genes annotated to more specific terms (13):
KIAA0753.S, cntrob.L, ccp110.S, sass6.L, cep152.L, poc1b.L, cep192.L, ccp110.L, cep63.L, nde1.S, plk4.L, nde1.L, poc5.L

Identifier: GO:0007098
Synonyms: centrosome organisation; centrosome organization
Parent terms: is a cell cycle process; is a microtubule organizing center organization
Child terms with annotated genes: centriole-centriole cohesion (1); centrosome duplication (14); centrosome separation (2)
